# abnormal rostral-caudal patterning of the somites

Organism: Mus musculus (genes given as human orthologs)
Source: Harmonizome dataset MPO Gene-Phenotype Associations
Set type: phenotype
Association: gene-phenotype associations from phenotyping studies of knockout mice
Measurement: association by various assays depending on phenotype

anomaly in the developmental pattern of the somites along the axis that runs from the rostral to the caudal region of the body (Mammalian Phenotype Ontology, MP_0008530)

Genes (8):
- DLL3 (delta like canonical Notch ligand 3)
- EFNB2 (ephrin B2)
- FN1 (fibronectin 1)
- LFNG (LFNG O-fucosylpeptide 3-beta-N-acetylglucosaminyltransferase)
- MESP2 (mesoderm posterior bHLH transcription factor 2)
- NOG (noggin)
- PSEN1 (presenilin 1)
- RIPPLY2 (ripply transcriptional repressor 2)

Link: http://www.informatics.jax.org/searches/Phat.cgi?id=MP:0008530
